Organism: Homo sapiens
Source: Harmonizome dataset Reactome Pathways 2024
Set type: pathway
Association: protein-pathway associations from curated pathways
Measurement: association by literature curation

Genes (17):
CHAT CPLX1 PPFIA1 PPFIA2 PPFIA3 PPFIA4 RAB3A RIMS1 SLC18A3 SLC5A7 SNAP25 STX1A STXBP1 SYT1 TSPOAP1 UNC13B VAMP2

Gene set: Acetylcholine Neurotransmitter Release Cycle
Link: https://reactome.org/PathwayBrowser/#/R-HSA-264642
